GO term: positive regulation of hippo signaling
Species: Gallus gallus
Database: Gene Ontology annotations
Description: Any process that activates or increases the frequency, rate or extent of hippo signaling.
Identifier: GO:0035332
Synonyms: positive regulation of hippo signaling pathway
Parent terms: is a regulation of hippo signaling; is a positive regulation of intracellular signal transduction
Regulates: positively regulates hippo signaling
Aspect: biological process
Evidence codes: IBA biological aspect of ancestor; IEA electronic annotation

Genes annotated directly (1):
- CORO7 (coronin 7): involved in, IBA; IEA

Genes annotated directly: involved in, IBA (4):
- FRMD1 (FERM domain containing 1)
- FRMD6 (FERM domain containing 6)
- PTPN14 (protein tyrosine phosphatase non-receptor type 14)
- PTPN21 (protein tyrosine phosphatase non-receptor type 21)

Genes annotated directly: involved in, IEA (7):
ARRDC3 DLG5 LOC414835 PRPF4B SFN SOX11 YWHAE
